Organism: Nakaseomyces glabratus CBS 138
Source: Gene Ontology annotations
Aspect: biological process
Evidence codes: IEA electronic annotation

Genes annotated directly (1):
- CAGL0E06468g: acts upstream of or within, IEA

GO term: L-arginine transmembrane export from vacuole
The directed movement of L-arginine out of the vacuole, across the vacuolar membrane.
Identifier: GO:1990818
Parent terms: is a amino acid transmembrane export from vacuole; is a L-arginine transmembrane transport
